Organism: Xenopus laevis
Source: Gene Ontology annotations
Aspect: molecular function
Evidence codes: IEA electronic annotation

Genes annotated directly (3):
- ppip5k1.L: enables, IEA
- ppip5k2.L: enables, IEA
- ppip5k1.S: enables, IEA

GO term: diphosphoinositol pentakisphosphate kinase activity
Catalysis of the reaction: ATP + diphospho-1D-myo-inositol-pentakisphosphate = ADP + bis(diphospho)-1D-myo-inositol-tetrakisphosphate. The isomeric configurations of the diphospho-1D-myo-inositol-pentakisphosphate (PP-IP5) and bis(diphospho)-1D-myo-inositol-tetrakisphosphate (bis-PP-IP4) are unknown.
Identifier: GO:0000829
Synonyms: inositol heptakisphosphate kinase activity; PP-IP5 kinase activity
Parent terms: is a phosphotransferase activity, phosphate group as acceptor; is a inositol phosphate kinase activity
Child terms with annotated genes: 5-diphosphoinositol pentakisphosphate 1-kinase activity (3)
